PMC8387919-mmc2.xlsx-ST2 NEUROG3 Binding sites-Unnamed 12 NEUROG3
Homo sapiens, Enrichr library Rummagene transcription factors

Study: PMC8387919
Set type: gene sets mined from supplementary tables of open-access papers
Resource: https://rummagene.com/

Genes (601):
PRKCSH, TMEM74B, ADAMTS15, TNNI3K, RPL38, PIP4P1, CHD8, AP3D1, ZBTB18, EIF2AK3, CCDC33, RALGAPA2, GSK3A, FAM185A, BCL10, CERKL, CD40, HNRNPCL2, BEND5, KATNB1, FEZ1, MLXIPL, RSPH10B, TOX2, MTFP1,
KSR1, QDPR, ABHD13, CALM2, ATG9A, FIG4, ADGRF3, OPA3, DCAF4, PSMD8, LENG1, FAXC, ELP4, CKS2, ZC3H12C, EEF1G, ZC3H7A, NKX2-2, CCNK, BORCS5, ANKHD1-EIF4EBP3, ATP6V1G2, RNF8, PTMS, NPAS3,
ACOT8, AGFG2, TMEM143, CCDC190, PJA2, TYW1B, FBXO24, ARHGAP22, RUMY3, GATAD2A, SORBS2, KMT5C, ILF3, PPP1R14C, FABP2, SEC11C, CHST9, BPGM, WDFY2, DOK3, FBXL19, TBC1D2, MYO18B, ZNF703, FGD6,
CLMP, GATA4, HNRNPCL1, TMEM61, BMP4, VAV2, PPP1R10, PER1, SCN10A, MYCLP1, AMER3, MBP, CNOT1, RINL, NID1, TMEM45B, SPATC1L, BSDC1, CHRNA4, SKA2, TMED1, PAX4, HSPA1B, KCNK16, CLTA,
SMIM23, FAM86B1, HEATR5B, TPGS1, PDE2A, CIC, SOX5, GLT8D2, TSPAN5, PSME3IP1, MYCL, RPS6KA5, TNFAIP1, SNRPD2, RAB11A, CCDC61, PCNX3, SLC18A2, LRRC74B, PTP4A3, OS9, AUTS2, MXD1, CLEC4G, TNRC6C,
RUMY1, RRAS, FARP2, EIF3L, ESYT1, CEP170, SPTBN4, POLR1A, TMEM132B, CHRNB4, CSNK1G3, NRL, COL22A1, HNRNPL, YJU2B, HNRNPC, PIM1, NCS1, DERL3, AKAP8L, GRK6, FAM86B2, AFG3L2, PI15, CAMTA1,
NFATC2IP, TTF2, PHTF2, MCPH1, ADCK1, LDLRAP1, TPCN1, BRD2, PPP2R1A, CUTA, STMN1, ARID4A, COMP, DRC3, PDE10A, HNRNPUL1, HS3ST3B1, EPHA4, CXXC1, NOL6, SPAG9, TOR2A, SERTAD3, SUSD2, PDHX,
TOX3, TOMM7, MOB1B, SEMA6D, FOXN2, SHC2, ACTL7B, CDK14, GPM6A, GPR61, MDC1, LIN37, TMX1, HDGFL2, ABCC8, GINS4, AGT, XBP1, MCHR1, BOD1L2, MSMO1, ZSWIM9, OSBP, TOX, CHGA,
KLHL26, TAC1, AKT2, C1QL1, CORO2B, ETV5, STIP1, TIMM44, GATAD2B, IYD, RSU1, OTUD5, C1QTNF5, CACNA1A, ULK4, RAB2B, RAB11FIP4, ELK3, ACTR1A, MON1B, GTPBP1, SPRED2, AP2A1, MRPL34, MSRA,
CMTM8, HEPACAM2, FTCD, TDRKH, POLR3A, NECTIN1, CCDC146, MEAK7, GOLPH3L, CYTH2, PCSK1, INTS4, EVI5L, CHN1, NAIF1, CHD7, WBP1L, BBS12, PLA2G6, TYW1, DCAF7, NDUFAF6, HBP1, PDCD6IP, ASXL3,
CCDC88B, E2F3, STAM2, SLX1A, DNAJB1, TBC1D1, JOSD2, DCTN4, GET3, CAMKK1, VPS35L, RAB35, SLC36A1, ARRDC4, FDXR, SRRM4, UBE2E3, PCM1, CACNA2D1, SESN3, NSMAF, PAIP2B, TOB2, DDX20, SERINC2,
DUSP10, KLHL2, ERICH3, MYO10, CNOT12, MRPL58, KLHDC8A, GPR108, PHC2, GSTZ1, FAM107B, PAF1, RGS9, ZNF414, KAT6B, PHLDA1, E4F1, CCDC9, PLAUR, RABL3, QTMAN, SPAG7, SIX5, OR2T1, EXOC7,
PEX16, DLST, NEUROD1, MPND, ING1, ZBTB5, KIF26B, ASS1, TCERG1, ACTL6A, RANBP3, EMSY, SRFBP1, DOCK5, DCAF4L2, MMACHC, ATP9A, BABAM1, CALCOCO1, RUNX1T1, KIF19, PPL, GOLGB1, KDM6B, TXNDC9,
STXBP5L, ALDH6A1, SF1, NPY4R, INPP4B, USP1, PFKFB4, KLF13, SMPD3, JPH2, AGPAT1, PRADC1, GSK3B, FHIP1B, PTPRF, AURKAIP1, PRMT1, PHF12, SMAD9, KIF4B, JARID2, KIZ, BRD3OS, ANKHD1, ALLC,
SP1, COPE, CLDN5, FOXP1, PPM1B, CNOT3, ATP6AP2, ZBTB20, SERTAD1, PWWP2A, PABPN1, TRAK1, SLC51B, LMX1A, MYH9, HRH1, CTSF, HNRNPCL4, ERP29, STOML3, ELOC, CCSER2, PLA2G1B, LTBP2, ANKRD11,
SOX4, LRPPRC, TRAPPC6A, LRP1B, RCC1L, ATG7, IFT27, GPRIN3, CISD1, AKT1S1, SRSF5, TOB1, EEF2KMT, RRP9, CBFA2T2, DNM2, CDC25B, TOMM40, ZBTB7C, MGST2, CAPZB, MED19, ST18, SLC39A11, CD99L2,
RRM2B, COMMD9, SLC44A3, STRIP1, KCTD9, FTO, RPL18A, FGD4, MBOAT7, MEA1, CCDC159, ZNF143, ABCB8, FBXO31, MRPS30, MORF4L2, RNF128, RPS19BP1, GCK, GCDH, PPP1R3A, RABGAP1L, AOC1, PSCA, GFRA1,
RTN4, ZNF444, FAT3, RSPH10B2, DMAC2L, PPIF, FMNL2, CELF3, GAD2, SLC8A1, KLHL28, SLC28A3, NUCKS1, NPTX2, NLK, SETBP1, ARAP1, TERF1, FAM184A, YBX1, CACNA1E, OLFML2B, ZCCHC13, TXNL4B, NUMB,
NEMP1, TMBIM6, CNIH3, RUMY2, ATP5MC1, CRISPLD1, SOCS1, ZCCHC2, PRICKLE2, C1QL3, NEURL1B, CYP2J2, ENOX2, SPACA1, YPEL5, SLC30A8, GPR142, FAM117A, KHSRP, RELL1, MTUS1, ROBO1, TACC1, OARD1, CRACDL,
BTC, SCN8A, SLC25A42, NEUROG3, KIF16B, TRMT9B, PITRM1, ELL, ETS2, GTF3A, ATP2B4, RIMBP2, SCOC, COX7A2L, SDR39U1, TLE1, ZNF608, ZFAND4, TMCO2, MAP3K14, TBCC, SPSB3, PXDN, ABHD17B, RBM15,
PPME1, MYL11, ANKRD50, TENT5A, TMEM53, MCM3, TFDP1, ZNF687, KCNMA1, VMAC, GGPS1, CDKAL1, MEGF8, TESK2, ERN1, MPV17L2, FBRS, ORC4, HAPSTR1, NEU1, TACC2, MFRP, ASIC2, SLX1B, TXLNG,
MSANTD4, DDC, SRGAP2, SLC16A8, IP6K2, NAV3, LMX1B, COPZ1, BICD2, KIF4A, RGS4, FPGT-TNNI3K, ARC, VAV3, GLI2, TTLL6, MYADM, BAIAP3, SIN3A, RUMY4, FEM1A, UBE2QL1, WBP1, FBXO46, SYNPR,
NPY4R2, PLB1, DRC10, KLHL29, COQ10B, RPS6KA2, CCDC85C, TMEM131, RETN, RPS11, HEXIM2, TLE4, BBIP1, SCG2, CELF5, TFDP3, ITGA1, KCTD16, SENP2, KCNA3, MTMR4, DISC1, COA8, FHL5, FAM13A,
SYT13, IMPG1, NMUR2, USF1, SLC2A8, WBP2, BOD1, RFX1, PPP6R3, RSAD2, DCAF4L1, MAP3K3, YPEL2, BCOR, KANK1, NFE2L1, CACNA1C, SLC25A19, RAB5B, LRRC45, RAPGEF1, JUP, CACNB2, XYLT1, ANGPTL2,
PTPRS
